Organism: Homo sapiens
Source: Harmonizome dataset GeneRIF Biological Term Annotations
Set type: biological term
Association: gene-biological term associations from literature-supported statements describing functions of genes
Measurement: association by literature curation

Genes (15):
- TAL1 (TAL bHLH transcription factor 1, erythroid differentiation factor)
- ITGA2 (integrin subunit alpha 2)
- RUNX1T1 (RUNX1 partner transcriptional co-repressor 1)
- AIF1 (allograft inflammatory factor 1)
- ERG (ETS transcription factor ERG)
- TLX1 (T cell leukemia homeobox 1)
- KRT7 (keratin 7)
- KDM6A (lysine demethylase 6A)
- STIL (STIL centriolar assembly protein)
- SMAD6 (SMAD family member 6)
- NFE2 (nuclear factor, erythroid 2)
- LMO2 (LIM domain only 2)
- RUNX1 (RUNX family transcription factor 1)
- ODR4 (odr-4 GPCR localization factor homolog)
- ITGB1 (integrin subunit beta 1)

Gene set: scl
